Gene set: 19010862-TableS1
Species: Homo sapiens
Database: Harmonizome dataset GeneSigDB Published Gene Signatures
Study: PMID:19010862
Link: http://genesigdb.org/genesigdb/signaturedetail.jsp?signatureId=19010862-TableS1
Set type: PubMedID
Association: gene-PubMedID associations by PubMedID of publication reporting gene signature
Measurement: association by data aggregation

Genes (201):
KIAA0319L, TAPT1, MYO5C, CSAD, RERG, HMGA1, MS4A6A, CDC50B, SPOPL, SAMSN1, CORO1A, ZG16B, VAV3, TBC1D9, TNFSF13B, ITPR1, BSPRY, CAP2, THSD4, IL6ST, CTSF, TFF3, TBX3, CIRBP, CASZ1,
LGALS9, ADCY7, SMIM14, KIAA0040, UCP2, C1QA, RALGAPA1, RETREG1, IL10RA, S100A8, AFF3, IFT88, NHSL3, ERBB3, MACIR, FSIP1, COTL1, DCPH1, NOSTRIN, TTC39A, SUSD3, MSI2, GLI3, ACADSB, CELSR1,
ACY1, TFAP2A, ACVRL1, FLNB, CXCL9, CSTA, NIPAL3, BCAR3, PPP1R3C, FPR3, ELAPOR1, IRX5, FYB1, ADD1, BBS1, RPS23, POMGNT1, QDPR, TCEA2, IGHV4-61, MYLIP, ESR1, EFHC1, C4B, ABAT,
ZNF264, FAM110C, LYN, IGLV1-47, IGHM, APBB2, FBXL16, HOOK1, ACVR1, WFS1, MIGA1, NUBPL, CD2, CXCL10, LZTFL1, MLPH, MS4A4A, GATA3, MAST4, CCDC74A, PITPNC1, ADCY6, C1QB, LY96, CFLAR,
RASEF, GREB1, NUDT12, TMC4, SCNN1A, GFRA1, GIMAP4, STC2, SLC7A8, TCEA3, EPSTI1, CDS1, ANKRD30A, GSTM3, RNASE4, ZFTRAF1, SLC44A4, CALHM6, C1orf162, PLEK, ARFGEF3, AP1M2, DACH1, ELOVL2, MARVELD2,
RASSF4, IRF6, SLC39A6, S100A9, DBF4, MALAT1, GAL3ST4, TMEM125, CYB5R1, TRBC2, RALA, EML2, SNORA11, SKP1, PTPRF, NAT1, ANXA9, ENPP5, OCLN, AKR7A3, CPEB2, PTPRC, CCL5, SOWAHC, MUC1,
REEP1, MAP7, PHOSPHO2, NME3, MAP9, LCP2, ALDH6A1, TCEAL3, CTSS, DNAJC12, IVD, CD53, AGTR2, KDM4B, NEBL, CD48, TRPS1, CYP4X1, SYT13, OVOL2, PRSS1, WDR19, KLHDC9, CA12, RARRES1,
CPVL, AGR3, PRLR, BCL2, DNAJC16, BHLHE40, SKP2, DNALI1, ROGDI, IRS1, IGLV3-25, ADCYAP1R1, CELSR2, ALYREF, LYZ, MYB, FGD3, KAZN, CYBB, CTSC, CD163, P4HTM, AMD1, SYBU, CCND1,
REEP6
